# outer hair cell apoptotic process (GO:1905584)

Organism: Mus musculus
Source: miEAA, GO Annotations indirect mature

microRNAs (1):
- mmu-miR-136-5p
